# regulation of leukocyte migration

Organism: Xenopus tropicalis
Source: Gene Ontology annotations
Aspect: biological process
Evidence codes: IEA electronic annotation

Any process that modulates the frequency, rate, or extent of leukocyte migration.

Genes annotated directly (1):
- cxcr3.2 (C-X-C motif chemokine receptor 3 gene 2): acts upstream of or within, IEA

Further genes annotated to more specific terms (19):
- akirin1 (akirin 1)
- camk1d (calcium/calmodulin dependent protein kinase ID)
- ccr2 (chemokine (C-C motif) receptor 2)
- cd99 (CD99 molecule (Xg blood group))
- cmklr1 (chemerin chemokine-like receptor 1)
- dock8 (dedicator of cytokinesis 8)
- madcam1 (mucosal vascular addressin cell adhesion molecule 1)
- mtus1 (microtubule associated scaffold protein 1)
- oxsr1 (oxidative stress responsive kinase 1)
- plvap (plasmalemma vesicle associated protein)
- rac2 (Rac family small GTPase 2)
- rac3 (Rac family small GTPase 3)
- spns2 (spinster homolog 2)
- stk10 (serine/threonine kinase 10)
- stk39 (serine/threonine kinase 39)
- tnfrsf14 (TNF receptor superfamily member 14)
- vegfa (vascular endothelial growth factor A)
- vegfb (vascular endothelial growth factor B)
- vegfd (vascular endothelial growth factor D)

Identifier: GO:0002685
Synonyms: regulation of immune cell migration; regulation of leucocyte migration
Parent terms: is a regulation of immune system process; is a regulation of cell migration
Regulates: regulates leukocyte migration
Child terms with annotated genes: positive regulation of leukocyte migration (13); regulation of leukocyte chemotaxis (10); regulation of cellular extravasation (2); regulation of mononuclear cell migration (11); regulation of neutrophil migration (3)
